17150101-TableS1g
Homo sapiens, Harmonizome dataset GeneSigDB Published Gene Signatures

Study: PMID:17150101
Link: http://genesigdb.org/genesigdb/signaturedetail.jsp?signatureId=17150101-TableS1g
Set type: PubMedID
Association: gene-PubMedID associations by PubMedID of publication reporting gene signature
Measurement: association by data aggregation

Genes (122):
- ATOX1 (antioxidant 1 copper chaperone)
- SNTG2 (syntrophin gamma 2)
- YPEL5 (yippee like 5)
- CHERP (calcium homeostasis endoplasmic reticulum protein)
- PI4K2A (phosphatidylinositol 4-kinase type 2 alpha)
- SPAG1 (sperm associated antigen 1)
- NCALD (neurocalcin delta)
- TP53I3 (tumor protein p53 inducible protein 3)
- HMBS (hydroxymethylbilane synthase)
- AFG2B (AAA ATPase AFG2B)
- PTX3 (pentraxin 3)
- GRHL3 (grainyhead like transcription factor 3)
- OSBPL11 (oxysterol binding protein like 11)
- FAP (fibroblast activation protein alpha)
- SRGN (serglycin)
- PLK3 (polo like kinase 3)
- WNT5A (Wnt family member 5A)
- EREG (epiregulin)
- PSME2 (proteasome activator subunit 2)
- H2BC21 (H2B clustered histone 21)
- TRPV5 (transient receptor potential cation channel subfamily V member 5)
- TIGAR (TP53 induced glycolysis regulatory phosphatase)
- GPX1 (glutathione peroxidase 1)
- MMD (monocyte to macrophage differentiation associated)
- TAP1 (transporter 1, ATP binding cassette subfamily B member)
- RNASE7 (ribonuclease A family member 7)
- SESN1 (sestrin 1)
- PSMD6 (proteasome 26S subunit, non-ATPase 6)
- NKRF (NFKB repressing factor)
- GUCA2B (guanylate cyclase activator 2B)
- SH3BGRL (SH3 domain binding glutamate rich protein like)
- LIPH (lipase H)
- SVIL (supervillin)
- H4C15 (H4 clustered histone 15)
- CADM1 (cell adhesion molecule 1)
- LRRK1 (leucine rich repeat kinase 1)
- TCEAL1 (transcription elongation factor A like 1)
- FBXO32 (F-box protein 32)
- GAA (alpha glucosidase)
- CXCL8 (C-X-C motif chemokine ligand 8)
- HSD17B2 (hydroxysteroid 17-beta dehydrogenase 2)
- PDGFA (platelet derived growth factor subunit A)
- TMEM40 (transmembrane protein 40)
- CCN1 (cellular communication network factor 1)
- FBN1 (fibrillin 1)
- ZNF362 (zinc finger protein 362)
- LAP3 (leucine aminopeptidase 3)
- PLK2 (polo like kinase 2)
- FDXR (ferredoxin reductase)
- CYBRD1 (cytochrome b reductase 1)
- FUCA1 (alpha-L-fucosidase 1)
- NDUFC1 (NADH:ubiquinone oxidoreductase subunit C1)
- RGCC (regulator of cell cycle)
- VAV3 (vav guanine nucleotide exchange factor 3)
- LIMK2 (LIM domain kinase 2)
- CEP250 (centrosomal protein 250)
- SMOX (spermine oxidase)
- KDM5A (lysine demethylase 5A)
- TCEAL4 (transcription elongation factor A like 4)
- ADGRF4 (adhesion G protein-coupled receptor F4)
- DNAJB6 (DnaJ heat shock protein family (Hsp40) member B6)
- TMED1 (transmembrane p24 trafficking protein 1)
- AMY1C (amylase alpha 1C)
- ZDHHC7 (zDHHC palmitoyltransferase 7)
- MYBBP1A (MYB binding protein 1a)
- WSB2 (WD repeat and SOCS box containing 2)
- RPS27L (ribosomal protein S27 like)
- ADA (adenosine deaminase)
- MARCKS (myristoylated alanine rich protein kinase C substrate)
- TMEM144 (transmembrane protein 144)
- ANXA4 (annexin A4)
- IL6 (interleukin 6)
- MRPL33 (mitochondrial ribosomal protein L33)
- GASK1B (golgi associated kinase 1B)
- DLC1 (DLC1 Rho GTPase activating protein)
- RPS6KA5 (ribosomal protein S6 kinase A5)
- GDF15 (growth differentiation factor 15)
- SAT1 (spermidine/spermine N1-acetyltransferase 1)
- TRIM22 (tripartite motif containing 22)
- DKK3 (dickkopf Wnt signaling pathway inhibitor 3)
- TPST2 (tyrosylprotein sulfotransferase 2)
- BTG3 (BTG anti-proliferation factor 3)
- CDC42EP3 (CDC42 effector protein 3)
- EHHADH (enoyl-CoA hydratase and 3-hydroxyacyl CoA dehydrogenase)
- RTL8C (retrotransposon Gag like 8C)
- APOBEC3C (apolipoprotein B mRNA editing enzyme catalytic subunit 3C)
- ZC3H7B (zinc finger CCCH-type containing 7B)
- BTG2 (BTG anti-proliferation factor 2)
- MSI2 (musashi RNA binding protein 2)
- TENT5A (terminal nucleotidyltransferase 5A)
- CDK10 (cyclin dependent kinase 10)
- FHL2 (four and a half LIM domains 2)
- SMAD3 (SMAD family member 3)
- ZMAT3 (zinc finger matrin-type 3)
- SLC9A3 (solute carrier family 9 member A3)
- CITED2 (Cbp/p300 interacting transactivator with ED-rich tail 2)
- UGT3A1 (UDP glycosyltransferase family 3 member A1)
- TPM1 (tropomyosin 1)
- MEX3B (mex-3 RNA binding family member B)
- ZFAND5 (zinc finger AN1-type containing 5)
- PEPD (peptidase D)
- CA7 (carbonic anhydrase 7)
- NPTX1 (neuronal pentraxin 1)
- CTSB (cathepsin B)
- AMOTL2 (angiomotin like 2)
- SPRYD3 (SPRY domain containing 3)
- FBLN1 (fibulin 1)
- GNG11 (G protein subunit gamma 11)
- SPEF2 (sperm flagellar and cilia associated 2)
- ADAMDEC1 (ADAM like decysin 1)
- TRIM21 (tripartite motif containing 21)
- H2AC6 (H2A clustered histone 6)
- PHYH (phytanoyl-CoA 2-hydroxylase)
- GBX2 (gastrulation brain homeobox 2)
- CASP1 (caspase 1)
- C1S (complement C1s)
- DCAKD (dephospho-CoA kinase domain containing)
- FNBP1 (formin binding protein 1)
- BCL2L1 (BCL2 like 1)
- GABRQ (gamma-aminobutyric acid type A receptor subunit theta)
- ORAI2 (ORAI calcium release-activated calcium modulator 2)
- HPCAL1 (hippocalcin like 1)
